# pleomorphic xanthoastrocytoma

Organism: Homo sapiens
Source: Rat Genome Database disease ontology annotations
Evidence codes: IAGP association of genotype and phenotype; IEP expression pattern

A low grade glioma that is characterized by pleomorphic and lipidized cells expressing GFAP often surrounded by a reticulin network and eosinophilic granular bodies.

Genes annotated directly (7):
- IRF4 (interferon regulatory factor 4): IAGP from ClinVar PMID:26819451
- BCORL1 (BCL6 corepressor like 1): IAGP from ClinVar PMID:17379597
- TSC1 (TSC complex subunit 1): IEP PMID:16909113
- TP53 (tumor protein p53): IAGP from ClinVar PMID:10432928
- TERT (telomerase reverse transcriptase): IAGP from ClinVar PMID:23348503
- BRAF (B-Raf proto-oncogene, serine/threonine kinase): onset, IAGP PMID:25346165
- SETD2 (SET domain containing 2, histone lysine methyltransferase): IAGP from ClinVar PMID:23417712

Identifier: DOID:4852
Synonyms: Pleomorphic Xantho-astrocytoma; PXA
Parent terms: is a low grade glioma
